microRNA set: AGUAAGC
Species: Gallus gallus
Database: miEAA, miRBase Seed family mature

microRNAs (2):
gga-miR-132c-3p, gga-miR-7479-5p
